Organism: Homo sapiens
Source: miEAA, GO Annotations indirect mature

microRNAs (56):
hsa-let-7a-3p, hsa-let-7b-3p, hsa-let-7f-1-3p, hsa-let-7f-2-3p, hsa-miR-1-3p, hsa-miR-1185-1-3p, hsa-miR-1185-2-3p, hsa-miR-1197, hsa-miR-125b-2-3p, hsa-miR-138-2-3p, hsa-miR-181a-2-3p, hsa-miR-1914-3p, hsa-miR-26a-5p, hsa-miR-26b-5p, hsa-miR-28-5p, hsa-miR-3139, hsa-miR-3151-3p, hsa-miR-3160-3p, hsa-miR-3171, hsa-miR-3184-5p, hsa-miR-320a-3p, hsa-miR-329-3p, hsa-miR-330-5p, hsa-miR-34a-3p, hsa-miR-362-3p,
hsa-miR-3622a-3p, hsa-miR-3622b-3p, hsa-miR-3689d, hsa-miR-3692-3p, hsa-miR-374a-5p, hsa-miR-423-5p, hsa-miR-4436b-5p, hsa-miR-4457, hsa-miR-4688, hsa-miR-4710, hsa-miR-4789-5p, hsa-miR-513b-5p, hsa-miR-5194, hsa-miR-5580-3p, hsa-miR-5697, hsa-miR-6509-3p, hsa-miR-6730-3p, hsa-miR-6734-5p, hsa-miR-6738-5p, hsa-miR-6743-5p, hsa-miR-6768-5p, hsa-miR-6799-5p, hsa-miR-6825-5p, hsa-miR-6851-5p, hsa-miR-6888-5p,
hsa-miR-708-5p, hsa-miR-7854-3p, hsa-miR-7977, hsa-miR-8485, hsa-miR-888-3p, hsa-miR-98-3p

microRNA set: regulation of high voltage-gated calcium channel activity (GO:1901841)
